# C1orf21

Organism: Homo sapiens
Source: miEAA, miRTarBase mature

microRNAs (40):
hsa-let-7a-5p, hsa-let-7b-5p, hsa-let-7c-5p, hsa-let-7d-5p, hsa-let-7e-5p, hsa-let-7f-5p, hsa-let-7g-5p, hsa-let-7i-5p, hsa-miR-103a-3p, hsa-miR-10a-3p, hsa-miR-1238-3p, hsa-miR-136-3p, hsa-miR-146a-5p, hsa-miR-15a-5p, hsa-miR-15b-5p, hsa-miR-16-5p, hsa-miR-186-3p, hsa-miR-186-5p, hsa-miR-195-5p, hsa-miR-202-3p, hsa-miR-3065-5p, hsa-miR-424-5p, hsa-miR-4458, hsa-miR-4500, hsa-miR-4524a-5p,
hsa-miR-4524b-5p, hsa-miR-484, hsa-miR-497-5p, hsa-miR-5009-3p, hsa-miR-503-5p, hsa-miR-548at-5p, hsa-miR-552-5p, hsa-miR-561-3p, hsa-miR-646, hsa-miR-670-3p, hsa-miR-6838-5p, hsa-miR-7-5p, hsa-miR-708-3p, hsa-miR-93-3p, hsa-miR-98-5p
